Organism: Schizosaccharomyces pombe
Source: Gene Ontology annotations
Aspect: biological process
Evidence codes: IEA electronic annotation

Genes annotated directly (2):
- cdc16 (two-component GAP Cdc16): involved in, IEA
- psy2 (serine/threonine protein phosphatase PP4 regulatory subunit 3 Psy2): involved in, IEA

Further genes annotated to more specific terms (115):
- ubc11 (ubiquitin-conjugating enzyme E2-C Ubc11)
- chk1 (protein kinase Chk1)
- fkh2 (DNA-binding forkhead transcription factor Fkh2)
- cut12 (protein Cut12)
- hsk1 (Dbf4(Dfp1)-dependent protein kinase Hsk1)
- byr4 (two-component GAP Byr4)
- cdr2 (serine/threonine protein kinase Cdr2)
- cdr1 (serine/threonine protein kinase (NIM1 family) Cdr1/Nim1)
- rfc2 (DNA replication factor C complex subunit Rfc2)
- rad9 (checkpoint clamp complex protein Rad9)
- hus1 (checkpoint clamp complex protein Hus1)
- clp1 (Cdc14 family protein phosphatase Clp1)
- sck2 (serine/threonine protein kinase S6K family Sck2)
- cds1 (replication checkpoint kinase cds1)
- gtr1 (Gtr1/RagA G protein Gtr1)
- arf6 (ADP-ribosylation factor-like protein Arf6)
- dfp1 (Hsk1-Dfp1 kinase complex regulatory subunit Dfp1)
- mrc1 (claspin)
- rfc4 (DNA replication factor C complex subunit Rfc4)
- pmk1 (MAP kinase Pmk1)
- rad26 (ATR checkpoint kinase regulatory subunit Rad26)
- tsc1 (Rheb GAP, hamartin Tsc1)
- pph3 (serine/threonine protein phosphatase)
- mpr1 (histidine-containing response regulator phosphotransferase Mpr1)
- rad25 (14-3-3 protein Rad25)
- rad4 (BRCT domain protein Rad4)
- wee1 (protein kinase Wee1)
- tor2 (TORC1 serine/threonine protein kinase Tor2)
- ppc89 (protein Ppc89)
- pof3 (F-box protein Pof3)
- par1 (serine/threonine protein phosphatase PP2A regulatory subunit B-56 Par1)
- cdc2 (cyclin-dependent protein kinase Cdk1/Cdc2)
- rad1 (checkpoint clamp complex protein Rad1)
- rum1 (CDK inhibitor Rum1)
- gcn2 (eIF2 alpha kinase Gcn2)
- mph1 (dual-specificity protein kinase Mph1)
- par2 (serine/threonine protein phosphatase PP2A regulatory subunit B-56 Par2)
- set9 (histone lysine H4-K20 methyltransferase Set9)
- tsc2 (Rheb GAP, tuberin Tsc2)
- sfr1 (DNA recombination mediator Sfr1)
- bub3 (mitotic spindle checkpoint WD repeat protein Bub3)
- klp6 (kinesin-8 family plus-end directed microtubule motor Klp6)
- srw1 (substrate-specific mitotic G1 APC coactivator Srw1/Ste9)
- puc1 (G1 cyclin Puc1)
- clg1 (cyclin Clg1)
- rqh1 (RecQ type DNA helicase Rqh1)
- atf1 (Atf-CREB family transcription factor Atf1)
- cdc25 (protein tyrosine phosphatase Cdc25)
- cig2 (G1/S-specific B-type cyclin Cig2)
- SPOM_SPAC6B12.13 (protein phosphatase inhibitor)
- mcs4 (response regulator Mcs4)
- mik1 (M phase inhibitor protein kinase Mik1)
- rad24 (14-3-3 protein Rad24)
- cdt1 (DNA replication licensing factor Cdt1)
- rfc5 (DNA replication factor C complex subunit Rfc5)
- mad3 (mitotic spindle checkpoint protein Mad3)
- mes1 (protein Mes1)
- dis2 (type 1 serine/threonine-protein phosphatase catalytic subunit Dis2)
- ase1 (antiparallel microtubule cross-linking factor Ase1)
- pop2 (F-box/WD repeat protein Pop2)
- dma1 (mitotic spindle checkpoint ubiquitin ligase Dma1)
- sty1 (mitogen-activated protein kinase Sty1)
- pat1 (serine/threonine protein kinase Ran1/Pat1)
- kin1 (MARK/PAR-1 kinase Kin1)
- elg1 (DNA replication factor C complex subunit Elg1)
- slp1 (ubiquitin ligase Slp1)
- shk1 (PAK-like kinase Shk1)
- hhp2 (serine/threonine protein kinase (CK1 family) Hhp2)
- cmk1 (calcium/calmodulin-dependent protein kinase Cmk1)
- cut2 (securin cut2)
- srk1 (MAPK-activated protein kinase Srk1)
- hta1 (histone H2A alpha)
- swi3 (replication fork protection complex subunit Swi3)
- sid2 (serine/threonine protein kinase (NDR family) Sid2)
- rad3 (ATR checkpoint kinase Rad3)
- pka1 (cAMP-dependent protein kinase catalytic subunit Pka1)
- rad17 (RFC-like checkpoint protein Rad17)
- nbs1 (Mre11 complex BRCT domain subunit Nbs1)
- rad50 (DNA repair protein Rad50)
- csi1 (protein Csi1)
- tel1 (ATM checkpoint kinase)
- skp1 (SCF ubiquitin ligase complex subunit Skp1)
- ppa2 (serine/threonine protein phosphatase PP2A catalytic subunit Ppa2)
- nif1 (SEL1/TPR repeat protein, protein kinase inhibitor Nif1)
- ctp1 (CtIP family endonuclease)
- cdc13 (G2/M B-type cyclin Cdc13)
- hta2 (histone H2A beta)
- gtr2 (RagC/D GTPase Gtr2)
- eme1 (Holliday junction resolvase subunit Eme1)
- ark1 (aurora kinase)
- pef1 (cyclin-dependent protein kinase Pho85/PhoA-like Pef1)
- cmk2 (MAPK-activated protein kinase Cmk2)
- swi1 (replication fork protection complex subunit Swi1)
- rfc3 (DNA replication factor C complex subunit Rfc3)
- cdc45 (DNA replication pre-initiation complex subunit Cdc45)
- pom1 (DYRK family cell polarity protein kinase Pom1)
- lkh1 (dual-specificity)
- crb2 (DNA repair protein)
- sid4 (SIN component scaffold protein Sid4)
- pas1 (cyclin Pas1)
- pck1 (protein kinase C (PKC)-like Pck1)
- bub1 (protein kinase Bub1)
- gcn1 (translation initiation regulator Gcn1)
- mad2 (mitotic spindle checkpoint protein Mad2)
- mre11 (Mre11 nuclease)
- spc7 (outer kinetochore KNL network protein, KNL-1 family member, blinkin, Spc7)
- mad1 (mitotic spindle checkpoint protein Mad1)
- dnt1 (nucleolar protein Dnt1)
- psl1 (pho85 family cyclin)
- tor1 (TORC2 serine/threonine protein kinase Tor1)
- mek1 (meiosis-specific serine/threonine protein kinase)
- mdb1 (BRCT domain protein Mdb1)
- klp5 (kinesin-8 family plus-end directed microtubule motor Klp5)
- pab1 (serine/threonine protein phosphatase PP2A regulatory subunit B-55 Pab1)
- mus81 (Holliday junction resolvase subunit Mus81)

GO term: negative regulation of cell cycle process
Any process that decreases the rate, frequency or extent of a cellular process that is involved in the progression of biochemical and morphological phases and events that occur in a cell during successive cell replication or nuclear replication events.
Identifier: GO:0010948
Parent terms: is a regulation of cell cycle process; is a negative regulation of cell cycle
Regulates: negatively regulates cell cycle process
Child terms with annotated genes: negative regulation of cytokinesis (11); negative regulation of meiotic nuclear division (7); negative regulation of mitotic nuclear division (13); negative regulation of sister chromatid cohesion (6); negative regulation of chromosome segregation (16); negative regulation of cell cycle switching, mitotic to meiotic cell cycle (10); negative regulation of mitotic spindle assembly checkpoint signaling (9); negative regulation of cell cycle phase transition (88); negative regulation of nuclear cell cycle DNA replication (4); negative regulation of mitotic spindle elongation (1)
